pernicious anemia
Rattus norvegicus, Rat Genome Database disease ontology annotations

A nutritional deficiency disease that is characterized by a decrease in red blood cells due to malabsorption of vitamin B12, has symptom fatigue, pallor, shortness of breath, glossitis, ataxia, and/or paresthesia, has material basis in atrophic gastritis, autoimmune disorder affecting the production or function of intrinsic factor, and/or genetic factors.

Identifier: DOID:13381
Synonyms: Addison's anaemia; Addison's anemia; Addison anemia; Addisons anemia; Biermer's anaemia; Biermer's anemia
Parent terms: is a vitamin B12 deficiency; is a megaloblastic anemia
Child terms with annotated genes: congenital intrinsic factor deficiency (1)
Evidence codes: ISO sequence orthology

Genes annotated directly (1):
- Cblif (cobalamin binding intrinsic factor): ISO PMID:167441; ISO PMID:4434116
